Organism: Mus musculus
Source: Alliance of Genome Resources disease annotations
Further genes annotated only to more specific terms: 398
Evidence codes: IEA electronic annotation

Associated genes (29):
- Acmsd (amino carboxymuconate semialdehyde decarboxylase): implicated via orthology, IEA based on Acmsd (Rno)
- Ambp (alpha 1 microglobulin/bikunin precursor): marker via orthology, IEA based on AMBP (Hsa)
- Cd80 (CD80 antigen): marker via orthology, IEA based on Cd80 (Rno)
- Crp (C-reactive protein, pentraxin-related): marker via orthology, IEA based on CRP (Hsa)
- Drd1 (dopamine receptor D1): implicated via orthology, IEA based on DRD1 (Hsa)
- Edn1 (endothelin 1): marker via orthology, IEA based on Edn1 (Rno)
- Ercc1 (excision repair cross-complementing rodent repair deficiency, complementation group 1): implicated via orthology, IEA based on ERCC1 (Hsa)
- Gfer (growth factor, augmenter of liver regeneration): implicated via orthology, IEA based on GFER (Hsa)
- Grp (gastrin releasing peptide): marker via orthology, IEA based on GRP (Hsa)
- Hif1a (hypoxia inducible factor 1, alpha subunit): marker via orthology, IEA based on Hif1a (Rno)
- Il1b (interleukin 1 beta): implicated via orthology, IEA based on Il1b (Rno)
- Kl (klotho): implicated via orthology, IEA based on Kl (Rno)
- Mt1 (metallothionein 1): marker via orthology, IEA based on Mt1a (Rno)
- Mt2 (metallothionein 2): marker via orthology, IEA based on Mt2 (Rno)
- Mthfr (methylenetetrahydrofolate reductase): implicated via orthology, IEA based on MTHFR (Hsa)
- Nampt (nicotinamide phosphoribosyltransferase): marker via orthology, IEA based on Nampt (Rno)
- Nphs1 (nephrosis 1, nephrin): marker via orthology, IEA based on Nphs1 (Rno)
- Parp1 (poly (ADP-ribose) polymerase family, member 1): marker via orthology, IEA based on Parp1 (Rno)
- Phex (phosphate regulating endopeptidase homolog, X-linked): marker via orthology, IEA based on Phex (Rno)
- Ppargc1a (peroxisome proliferative activated receptor, gamma, coactivator 1 alpha): implicated via orthology, IEA based on Ppargc1a (Rno)
- Rhcg (Rh family C glycoprotein): marker via orthology, IEA based on Rhcg (Rno)
- Serpinf1 (serine (or cysteine) peptidase inhibitor, clade F, member 1): marker via orthology, IEA based on SERPINF1 (Hsa)
- Slc22a2 (solute carrier family 22 (organic cation transporter), member 2): marker via orthology, IEA based on Slc22a2 (Rno)
- Slco4c1 (solute carrier organic anion transporter family, member 4C1): marker via orthology, IEA based on Slco4c1 (Rno)
- Spp1 (secreted phosphoprotein 1): marker via orthology, IEA based on SPP1 (Hsa)
- Tbxa2r (thromboxane A2 receptor): implicated via orthology, IEA based on Tbxa2r (Rno)
- Tlr2 (toll-like receptor 2): marker via orthology, IEA based on Tlr2 (Rno)
- Tlr4 (toll-like receptor 4): marker via orthology, IEA based on Tlr4 (Rno)
- Tnfrsf1b (tumor necrosis factor receptor superfamily, member 1b): marker via orthology, IEA based on TNFRSF1B (Hsa)

Disease: kidney failure
A kidney disease characterized by the failure of the kidneys to adequately filter waste products from the blood.
Identifier: DOID:1074
Synonyms: kidney failures; kidney insufficiency; renal failure; renal failures; renal insufficiency; renal unsufficiency
Parent terms: is a kidney disease
Child terms with annotated genes: ARC syndrome (2); autosomal dominant tubulointerstitial kidney disease 4 (2); renal coloboma syndrome (1); progressive myoclonus epilepsy 4 (1); X-linked nephrolithiasis type I (1); acute kidney failure (214); uremia (36); chronic kidney disease (240)
